microRNA set: antiporter activity (GO:0015297)
Species: Mus musculus
Database: miEAA, GO Annotations indirect mature

microRNAs (102):
mmu-let-7b-5p mmu-miR-100-5p mmu-miR-10a-5p mmu-miR-10b-5p mmu-miR-1192 mmu-miR-1194 mmu-miR-1195 mmu-miR-1199-5p mmu-miR-125b-2-3p mmu-miR-1264-3p mmu-miR-129-5p mmu-miR-133a-3p mmu-miR-136-5p mmu-miR-139-5p mmu-miR-142a-5p mmu-miR-146a-5p mmu-miR-146b-5p mmu-miR-149-5p mmu-miR-153-3p mmu-miR-15a-5p mmu-miR-181b-5p mmu-miR-183-5p mmu-miR-1843b-5p mmu-miR-1946a mmu-miR-1946b
mmu-miR-1955-5p mmu-miR-1960 mmu-miR-19b-3p mmu-miR-1a-3p mmu-miR-205-5p mmu-miR-206-3p mmu-miR-210-3p mmu-miR-23a-3p mmu-miR-23b-3p mmu-miR-24-3p mmu-miR-26a-5p mmu-miR-26b-5p mmu-miR-297b-3p mmu-miR-301b-3p mmu-miR-3079-3p mmu-miR-3082-5p mmu-miR-3089-5p mmu-miR-30e-5p mmu-miR-3102-3p mmu-miR-3106-5p mmu-miR-324-3p mmu-miR-339-5p mmu-miR-340-5p mmu-miR-344d-3p mmu-miR-344e-3p
mmu-miR-3471 mmu-miR-3475-3p mmu-miR-34a-5p mmu-miR-34b-5p mmu-miR-34c-5p mmu-miR-362-5p mmu-miR-369-3p mmu-miR-374b-5p mmu-miR-377-3p mmu-miR-3969 mmu-miR-410-3p mmu-miR-423-3p mmu-miR-425-5p mmu-miR-431-5p mmu-miR-449a-5p mmu-miR-449b mmu-miR-449c-5p mmu-miR-466a-3p mmu-miR-466b-3p mmu-miR-466c-3p mmu-miR-466d-3p mmu-miR-466e-3p mmu-miR-466l-3p mmu-miR-466m-3p mmu-miR-466n-3p
mmu-miR-466o-3p mmu-miR-466p-3p mmu-miR-467g mmu-miR-468-3p mmu-miR-488-3p mmu-miR-495-3p mmu-miR-5114 mmu-miR-5133 mmu-miR-546 mmu-miR-665-3p mmu-miR-669e-5p mmu-miR-669f-3p mmu-miR-669m-3p mmu-miR-692 mmu-miR-694 mmu-miR-706 mmu-miR-709 mmu-miR-710 mmu-miR-712-5p mmu-miR-743a-3p mmu-miR-743b-3p mmu-miR-759 mmu-miR-7b-5p mmu-miR-804 mmu-miR-876-5p
mmu-miR-99a-5p mmu-miR-99b-5p
